Organism: Xenopus laevis
Source: Gene Ontology annotations
Aspect: biological process
Evidence codes: ISS sequence or structural similarity

Genes annotated directly (1):
- fitm2.L (fat storage-inducing transmembrane protein 2 L homeolog): acts upstream of or within, ISS

Further genes annotated to more specific terms (1):
nudt19.L

GO term: fatty-acyl-CoA catabolic process
The chemical reactions and pathways resulting in the breakdown of a fatty-acyl-CoA, any derivative of coenzyme A in which the sulfhydryl group is in thiolester linkage with a fatty-acyl group.
Identifier: GO:0036115
Synonyms: fatty-acyl-CoA breakdown; fatty-acyl-CoA catabolism; fatty-acyl-CoA degradation
Parent terms: is a fatty-acyl-CoA metabolic process; is a sulfur compound catabolic process; is a purine-containing compound catabolic process; is a nucleoside phosphate catabolic process; is a fatty acid derivative catabolic process
Child terms with annotated genes: medium-chain fatty-acyl-CoA catabolic process (1); butyryl-CoA catabolic process (1)
